# Acute biphenotypic leukemia

Organism: Homo sapiens
Source: Enrichr library Rare Diseases AutoRIF Gene Lists
Set type: genes associated with a disease
Resource: https://amp.pharm.mssm.edu/geneshot/

Genes (252):
CD22, CDKN2A, RAC1, PIM1, VIP, PROM1, CD19, FOXP3, CD14, EIF4E, TP53, CSF1R, CT45A1, SETBP1, NRAS, HOXA5, RAC2, CDK9, ETV6, MLLT1, IRAK4, GAS7, IGFBP7, BCL2, MYCN,
PARP1, BLNK, MLLT10, PRDM9, BIRC5, EBF1, MYB, RIC1, JAK3, HOXA7, CT45A2, EZH2, FGFR1, SEPTIN6, CD38, MSI2, ADAMTS4, CDKN1B, BCL11B, CYP2C9, MBNL1, GPI, BAALC, MNDA, SRI,
TLX3, CD34, MAP2K1, CD24, LIF, CBX2, TCF3, BID, BCL2L1, NCOA2, IRAK2, AURKA, CRP, INS, CYP2E1, CYP2B6, ZDHHC14, MPO, PAPPA, TGFB1, WT1, MEN1, BAD, TNC, CCNK,
CEACAM6, SQSTM1, HAL, COG1, LHX4, CD79B, TTPA, BCOR, GFI1, PBX3, HDC, LYL1, MEF2C, KY, ABL1, AGA, CSF3R, GSTM1, CD99, PAX5, DNER, HOXA10, CD4, FIP1L1, ZNF384,
DOT1L, CD80, TAF15, RECK, ADD3, KAT6A, JUND, CEBPB, GSTP1, EZH1, BCR, HLF, STAT3, AVEN, CBX8, CD83, CHIC2, CYP1A2, CR1, ASXL1, CD68, XIAP, FOS, ELL, IL3,
RING1, GAN, CD86, BTG1, CD3D, PML, CYP1A1, PRC1, WDR5, HOXD13, MTHFR, MN1, MPC2, IRAK1, BRD4, RHO, CYP3A4, NUP98, MDM2, EFS, ERG, SYNCRIP, UBE2O, STIL, NKX2-1,
ABCC1, ULBP2, REN, IKZF1, MAK, MYC, PDGFB, CD33, OLAH, PGP, NAIP, FANCD2, GSTT1, KMT2A, POR, MCL1, FAS, VIM, CD9, TTF1, CR2, PTS, NRM, TAL1, FH,
ADAMTS2, CD36, ANG, KRAS, LAMP1, CD79A, AFF1, COIL, CD40, C3, CD7, GATA1, IGKV3-20, CD44, NODAL, IDH1, G6PD, TOP2A, AURKB, TPO, RARA, MLLT3, SH3GL1, INA, RAP1GDS1,
CD5, MEIS1, MGMT, DHX36, HDAC1, BCL3, CD28, FLT3, ARHGEF1, ABCB1, CEBPA, CCNA1, P2RY8, PBX1, CDKN1A, MAML2, ZNF521, MAL, CA2, AFDN, CASP3, SCT, EBP, MTOR, RARS1,
NOTCH1, EIF4EBP1, HLA-A, PLAUR, KIT, CD2, LEF1, CD93, EPO, CD1A, LINC02914, AICDA, PRMT1, SETD3, PTER, STAM, DNMT3A, RUNX1, NCKIPSD, GALE, TNF, MECOM, TET2, CDKN2B, RUVBL2,
HOXA9, NUP214
